microRNA: hsa-miR-551b-3p
Species: Homo sapiens
Database: DIANA-TarBase v9

Targets supported by CLASH (1):
- KIAA1671 (KIAA1671)

Targets supported by Chimeric fragments (3):
HOXD10, ETNK1, DEDD

Targets supported by HITS-CLIP (61):
- FAXC (failed axon connections homolog, metaxin like GST domain containing)
- ERCC5 (ERCC excision repair 5, endonuclease)
- DBF4 (DBF4-CDC7 kinase regulatory subunit)
- AKAP11 (A-kinase anchoring protein 11)
- ADGRL1 (adhesion G protein-coupled receptor L1)
- UBAP2L (ubiquitin associated protein 2 like)
- GRM5 (glutamate metabotropic receptor 5)
- PPP2CB (protein phosphatase 2 catalytic subunit beta)
- AHCYL2 (adenosylhomocysteinase like 2)
- PYGB (glycogen phosphorylase B)
- TLE4 (TLE family member 4, transcriptional corepressor)
- DNAJA1 (DnaJ heat shock protein family (Hsp40) member A1)
- MAPK6 (mitogen-activated protein kinase 6)
- NARF (nuclear prelamin A recognition factor)
- NGLY1 (N-glycanase 1)
- SF3B3 (splicing factor 3b subunit 3)
- TADA3 (transcriptional adaptor 3)
- DMD (dystrophin)
- PCDH1 (protocadherin 1)
- NCAM2 (neural cell adhesion molecule 2)
- USP24 (ubiquitin specific peptidase 24)
- CCNB1 (cyclin B1)
- NPEPPS (aminopeptidase puromycin sensitive)
- RPL15 (ribosomal protein L15)
- HNRNPL (heterogeneous nuclear ribonucleoprotein L)
- NAA25 (N-alpha-acetyltransferase 25, NatB auxiliary subunit)
- KLHL7 (kelch like family member 7)
- NOTCH2 (notch receptor 2)
- DMXL2 (Dmx like 2)
- NEO1 (neogenin 1)
- STC1 (stanniocalcin 1)
- SCN3A (sodium voltage-gated channel alpha subunit 3)
- RSL1D1 (ribosomal L1 domain containing 1)
- SLC2A3 (solute carrier family 2 member 3)
- MAP1A (microtubule associated protein 1A)
- WNK1 (WNK lysine deficient protein kinase 1)
- RYR2 (ryanodine receptor 2)
- ZNF207 (zinc finger protein 207)
- PARP8 (poly(ADP-ribose) polymerase family member 8)
- ATP2B3 (ATPase plasma membrane Ca2+ transporting 3)
- FMNL2 (formin like 2)
- HEATR5B (HEAT repeat containing 5B)
- TIMM44 (translocase of inner mitochondrial membrane 44)
- PRDM8 (PR/SET domain 8)
- CACNA1C (calcium voltage-gated channel subunit alpha1 C)
- BIVM-ERCC5 (BIVM-ERCC5 readthrough)
- GRIN2A (glutamate ionotropic receptor NMDA type subunit 2A)
- SPOCK1 (SPARC (osteonectin), cwcv and kazal like domains proteoglycan 1)
- DNAJC7 (DnaJ heat shock protein family (Hsp40) member C7)
- ATP5MC3 (ATP synthase membrane subunit c locus 3)
- LARP4 (La ribonucleoprotein 4)
- TMOD2 (tropomodulin 2)
- DYRK1A (dual specificity tyrosine phosphorylation regulated kinase 1A)
- HMGB1 (high mobility group box 1)
- CHRDL1 (chordin like 1)
- EDEM3 (ER degradation enhancing alpha-mannosidase like protein 3)
- MBNL2 (muscleblind like splicing regulator 2)
- SYNGAP1 (synaptic Ras GTPase activating protein 1)
- BIRC6 (baculoviral IAP repeat containing 6)
- THSD7A (thrombospondin type 1 domain containing 7A)
- DIS3L (DIS3 like exosome 3'-5' exoribonuclease)

Targets supported by PAR-CLIP (30):
ACTR3, BTG2, C6orf62, CBL, CECR2, CPEB3, DYNLL2, ELK4, ENSG00000250644, FBXW2, GADD45B, HCRTR1, HNRNPF, IFIT3, KMT2D, MAN1A1, NPHP3, PALM2AKAP2, PSKH1, PSMA5, PSMD14, RC3H2, RPF1, SCARB1, SIPA1L1,
SNRNP200, SUPT16H, TAOK1, TGFBR1, TMED2

Targets supported by qCLASH (1):
RPL39
